Relations of Homo sapiens GLB1L3 in MSigDB transcription factor motif sets, through Pathway Commons

GLB1L3 has its expression controlled by FOXO4; POU2F1; SRY.